Organism: Homo sapiens
Source: miEAA, GO Annotations indirect mature

microRNAs (5):
hsa-miR-29a-3p hsa-miR-29b-3p hsa-miR-29c-3p hsa-miR-335-5p hsa-miR-767-5p

microRNA set: collagen type X trimer (GO:0005599)
